# positive regulation of attachment of mitotic spindle microtubules to kinetochore

Organism: Sus scrofa
Source: Gene Ontology annotations
Aspect: biological process
Evidence codes: IEA electronic annotation

Any process that activates or increases the frequency, rate or extent of attachment of spindle microtubules to kinetochore involved in mitotic sister chromatid segregation.

Genes annotated directly: involved in, IEA (4):
KAT2B BECN1 LOC102165761 KAT5

Identifier: GO:1902425
Synonyms: positive regulation of attachment of spindle microtubules to kinetochore involved in mitosis; positive regulation of attachment of spindle microtubules to kinetochore involved in mitotic sister chromatid segregation; positive regulation of attachment of spindle microtubules to mitotic chromosome; up regulation of attachment of spindle microtubules to kinetochore involved in mitosis; up regulation of attachment of spindle microtubules to kinetochore involved in mitotic sister chromatid segregation; up regulation of attachment of spindle microtubules to mitotic chromosome
Parent terms: is a positive regulation of attachment of spindle microtubules to kinetochore; is a regulation of attachment of mitotic spindle microtubules to kinetochore
Regulates: positively regulates attachment of mitotic spindle microtubules to kinetochore
